Organism: Candidozyma auris
Source: Gene Ontology annotations
Aspect: molecular function
Evidence codes: IEA electronic annotation

Genes annotated directly: enables, IEA (14):
CJI97_002612, CJI97_002765, CJI97_005515, CJI97_001905, CJI97_002994, CJI97_000545, CJI97_002217, CJI97_001520, CJI97_000322, B9J08_003261, B9J08_000543, B9J08_001086, CJI97_004424, B9J08_001365

Further genes annotated to more specific terms (1):
CJI97_001516

GO term: protein-disulfide reductase activity
Catalysis of the reaction: a protein with reduced sulfide groups = a protein with oxidized disulfide bonds.
Identifier: GO:0015035
Synonyms: peptide disulfide oxidoreductase activity; peptide disulphide oxidoreductase activity; protein disulfide oxidoreductase activity; protein disulfide-oxidoreductase activity; protein disulphide oxidoreductase activity
Parent terms: is a disulfide oxidoreductase activity; is a catalytic activity, acting on a protein
Child terms with annotated genes: protein-disulfide reductase [NAD(P)H] activity (1)
